Term: dystonia 16
Species: Homo sapiens
Database: DISEASES (Jensen lab), knowledge channel; confidence from 1 to 5
Description: A multifocal dystonia that is characterized by early-onset progressive limb dystonia, laryngeal and oromandibular dystonia, and parkinsonism, and that has material basis in autosomal recessive inheritance of homozygous mutation in the protein activator of interferon induced protein kinase EIF2AK2 (PRKRA) gene on chromosome 2q31.
Identifier: DOID:0090048
Synonyms: DYT16; MIM:612067; PRKRA-RELATED CONDITION
Parent terms: is a autosomal recessive disease; is a multifocal dystonia

Genes annotated directly (1):
- PRKRA (protein activator of interferon induced protein kinase EIF2AK2): confidence 5, MedlinePlus
